# generalized dystonia

Organism: Rattus norvegicus
Source: Rat Genome Database disease ontology annotations
Evidence codes: ISO sequence orthology; ISS sequence or structural similarity

A dystonia that affects most or all of the body.

Genes annotated directly (18):
- Thap1 (THAP domain containing 1): ISO from ClinVar PMID:25741868
- Gys2 (glycogen synthase 2): ISO from ClinVar PMID:25741868
- Drd1 (dopamine receptor D1): ISO from ClinVar PMID:25741868
- Th (tyrosine hydroxylase): ISO from ClinVar PMID:22572540
- Npc1 (NPC intracellular cholesterol transporter 1): ISO from ClinVar PMID:10521290
- Dctn1 (dynactin subunit 1): ISO from ClinVar PMID:25741868
- Vps4a (vacuolar protein sorting 4 homolog A): ISO from ClinVar
- Eef1a2 (eukaryotic translation elongation factor 1 alpha 2): ISO from ClinVar PMID:25741868
- Kcnt1 (potassium sodium-activated channel subfamily T member 1): ISO from ClinVar PMID:25741868
- mt-Nd4 (NADH dehydrogenase 4, mitochondrial): ISO from ClinVar PMID:14581685
- Mecp2 (methyl CpG binding protein 2): ISO from ClinVar
- Gli3 (GLI family zinc finger 3): ISO from ClinVar PMID:25741868
- Atm (ATM serine/threonine kinase): ISO from ClinVar PMID:23807571
- Mocs1 (molybdenum cofactor synthesis 1): ISO from ClinVar PMID:25741868
- Cacna1a (calcium voltage-gated channel subunit alpha1 A): ISS from MouseDO
- Lsm7 (LSM7 homolog, U6 small nuclear RNA and mRNA degradation associated): ISO from ClinVar
- Atp1a3 (ATPase Na+/K+ transporting subunit alpha 3): ISO from ClinVar PMID:11061257; ISO from ClinVar PMID:15260953
- Adcy5 (adenylate cyclase 5): ISO from ClinVar PMID:11310626

Further genes annotated to more specific terms (3):
Hpca Tor1a Tubb4a

Identifier: DOID:0050835
Synonyms: fragments of torsion dystonia; idiopathic familial dystonia; idiopathic non-familial dystonia; symptomatic torsion dystonia
Parent terms: is a dystonia
Child terms with annotated genes: Dystonia Musculorum Deformans (4)
